Structure: segment of antenna
Species: Drosophila melanogaster
Database: Alliance of Genome Resources curated wild-type expression
Description: Any appendage segment (FBbt:00007018) that is part of some antenna (FBbt:00004511).
Identifier: FBbt:00007149
Parent terms: is a appendage segment; part of antenna
Child terms with annotated genes: first segment of antenna (4); second segment of antenna (56); third segment of antenna (140); basal cylinder (2); arista (17)

Genes expressed here (1):
- Ten-m (Tenascin major): (wandering third instar larval stage, immunohistochemistry) PMID:9142491

Further genes annotated to more specific terms (177):
18w, a10, a5, Acsl, Alh, Amt, Antdh, Arr2, ato, ATP7, ATP8B, Atpalpha, bab1, Bmcp, brv1, CAP, caps, cato, Cep164, Cep89, CG13133, CG32373, CG8086, CheB42b, CheB93a,
chn, crp, cta, Cul2, Cyp4d21, Cyp6w1, D, dan, danr, Desat1, Dhc93AB, Dll, Dnaaf3, Dnaaf4, ds, dsh, dsx, Dyrk3, E(spl)m2-BFM, Eaat2, elav, eys, for, fru, fz,
Galphaf, Galphai, Galphao, Galphaq, Galphas, Gbeta13F, Gbeta5, Gbeta76C, geko, Ggamma1, Ggamma30A, Gr10a, Gr21a, Gr22e, Gr28b, Gr63a, Gr68a, hth, iav, ich, Ir21a, Ir25a, Ir31a, Ir40a, Ir64a,
Ir68a, Ir75a, Ir75b, Ir75c, Ir75d, Ir76a, Ir76b, Ir84a, Ir8a, Ir92a, Ir93a, Itpr, klu, l(3)00506, l(3)03076, l(3)10585, l(3)B12-3-31, lncRNA:roX1, lncRNA:roX2, lush, lz, mir-263b, Mvl, nan, neur,
nompC, nrv2, Nup205, Obp19a, Obp19d, Obp28a, Obp56d, Obp59a, Obp69a, Obp83a, Obp83b, Obp84a, Or10a, Or19a, Or19b, Or22a, Or22b, Or23a, Or2a, Or33c, Or35a, Or42b, Or43a, Or43b, Or47a,
Or47b, Or49a, Or49b, Or56a, Or59a, Or59b, Or65a, Or67a, Or67b, Or67c, Or67d, Or69a, Or82a, Or83c, Or85a, Or85b, Or88a, Or92a, Or98a, Orco, Os-C, OS9, Oseg2, Osi8, pain,
Pino, pros, qtc, repo, Rh3, Rh6, scrib, sd, sens, shg, slmb, SoxN, ss, stmA, svp, trp, TrpA1, trpl, Tusp, twy, Ubr3, Ugt35A1, Ugt35B1, unc-4, Wdr92,
wtrw, yuri
